Structure: antennal lobe glomerulus VM5v
Species: Drosophila melanogaster
Database: Alliance of Genome Resources curated wild-type expression
Description: VM5 glomerulus ventral to VM5d.
Identifier: FBbt:00007365
Synonyms: antennal lobe glomerulus VM5 ventral compartment; VM5v
Parent terms: is a antennal lobe glomerulus VM5; is a adult olfactory antennal lobe glomerulus

Genes expressed here (1):
- Or98a (Odorant receptor 98a): (adult stage, in situ reporter) PMID:16139208
